negative regulation of helicase activity
Homo sapiens, Gene Ontology annotations

Any process that stops or reduces the activity of a helicase.

Identifier: GO:0051097
Synonyms: down regulation of helicase activity; down-regulation of helicase activity; downregulation of helicase activity
Parent terms: is a negative regulation of ATP-dependent activity; is a negative regulation of catalytic activity
Aspect: biological process
Evidence codes: TAS traceable author statement

Genes annotated directly (1):
- TP53 (tumor protein p53): involved in, TAS PMID:7663514
